GO term: enteric smooth muscle cell differentiation
Species: Macaca mulatta
Database: Gene Ontology annotations
Description: The process in which a relatively unspecialized cell acquires specialized features of a smooth muscle cell of the intestine.
Identifier: GO:0035645
Synonyms: intestinal smooth muscle cell differentiation
Parent terms: is a smooth muscle cell differentiation; part of digestive tract development
Aspect: biological process
Evidence codes: IEA electronic annotation

Genes annotated directly (1):
- EDNRB (endothelin receptor type B): involved in, IEA
